Organism: Mus musculus (genes given as human orthologs)
Source: Harmonizome dataset Allen Brain Atlas Adult Mouse Brain Tissue Gene Expression Profiles
Set type: tissue
Association: gene-tissue associations by differential expression of gene across tissues
Measurement: gene expression by in situ hybridization

High expression (826):
CAMK1G, ZNF648, C17orf58, NEURL1B, PLAUR, SMG7, ASH1L, GLIS1, RPS27A, NT5C, BTG4, IRX6, GPKOW, GMPR2, SIGLEC10, CRK, POLR3H, L3MBTL3, SLC25A43, PODN, OVOS2P, PSTPIP2, CLDN9, BIRC2, MED22,
ZP1, FOXN2, RPA2, EFHD2, EIF2AK3, CNEP1R1, PABPN1L, LYSMD4, WDR33, LPCAT3, CCDC138, JADE3, EIF3E, MINDY4, NBEA, KRT24, BYSL, TVP23B, SLC17A5, LYAR, CABLES1, UNCX, ARL8B, CTSG, CASP7,
RAB28, AHRR, SLC34A3, RAB4B, CSNK1G3, TNPO3, BCDIN3D, MCM7, PTCRA, SIRT7, PTK2, MAPK14, BBIP1, GNL3, FERD3L, NEIL3, USP10, AKIRIN1, GNPNAT1, KNSTRN, NUDCD3, DPY30, ZNF593, SLC10A7, AGMAT,
LLGL2, UNC13A, C6orf141, IFITM5, KRT1, APBB1IP, ATOH8, NUDT14, GRPEL2, ELF2, AMMECR1L, GSTK1, CTRB2, PTEN, ZC3H14, CD300LB, ACTR1B, TNNT3, NDEL1, CD8A, SRPK1, PEX11G, YIPF3, POLR2J, FBXL16,
WDFY4, GOSR1, CSNK1D, CCN1, GMEB1, POLR1H, GPR21, CDK5R2, PHF1, ATAD1, LHFPL1, CIDEC, CFAP74, DSN1, CREB3L4, MDFIC, APOB, TXNDC15, SLC9A4, EGR2, GRM3, PRPF39, PDLIM1, DUSP29, RAB5B,
DDX25, EED, TAF5L, CDH26, TERB1, RBM39, MYO9B, DUSP26, ACIN1, RRM2, TAF9, BNIP1, ENDOV, CCKBR, FAM174A, NCR1, OAZ3, DDX42, VSIG10L, FAM110D, LOC728637, TBCE, ESRP1, SLC41A2, CTPS2,
WHR1, UEVLD, WWTR1, CYP8B1, TCTN3, FBRSL1, TBC1D19, PIK3R5, HIF1AN, AMBRA1, CLEC4F, SLC35F1, SLX4, IL12B, TRAPPC3L, DNASE2B, ACAP1, FARP1, KCNK4, GLOD4, POLA2, B3GNT3, ATP13A1, STRC, ARHGEF39,
LRWD1, LACTB, TMBIM4, SH3GL2, NR3C1, ZBTB33, TENT2, FEZF2, DNAJC14, RTF1, CNOT6, NFYB, WASHC3, SUSD3, LARP1, MDM4, FERRY3, LRRIQ4, API5, FADD, ZNF280B, RPUSD1, RPTN, PHF21B, KLHDC1,
BCL2L11, ZNF428, NFKBIZ, RALGAPA1, DCAF5, PIH1D1, ROS1, R3HDM2, ZNF652, NOTUM, KCNN4, DR1, PABPC1L, BAZ1A, PTRH2, SRR, RBM26, NAP1L3, KIAA1217, CD34, RGS3, HOXB3, DYM, GRAMD1B, SLC30A4,
LCN12, BMAL2, TESMIN, RBCK1, SUMO2, TIMM44, BBLN, TIMM21, F2RL1, DAPK3, LYRM1, TRPM8, SCEL, THPO, C1RL, DLGAP1, ASRGL1, SUGCT, SERP2, OPN4, FCRL1, JCAD, CBY3, RTL1, WDR83,
POU4F2, NCAPH2, UBIAD1, HSH2D, KLF5, HUS1B, SDHB, UCHL5, HEBP2, ZNF560, UBXN2B, DCBLD2, MTX1, FYB2, ZNF169, LAMC2, CAV2, IL9R, STK40, LTB, ELL2, THOC1, ACVR1B, ZC3HAV1, CDCA2,
GDF7, SLC35F4, CENPH, PCK2, CD6, FOXD2, IER5, SIRPA, ARHGAP1, EHHADH, DYNLL1, HMGCR, RHBDF1, KLHL30, VPS26A, TIMM8B, GPI, BIRC7, TAS1R1, GPR61, LMO4, PTRH1, ALG3, KEL, CPPED1,
TOMM22, KAT14, ACSS3, SARS2, OR4D5, ZNF282, GPR143, PSMA5, SLC25A23, STX1B, PIP5K1C, PRR15, AGER, TWF2, CCDC169, SLC30A7, PER2, ATP6V1F, FAM76A, MYL1, USP13, MAST3, CIBAR1, CD40, HLA-A,
CMIP, TMEM117, SAMD7, F7, SNCB, RPP25L, ATF7, JDP2, MYCT1, SLC25A21, TAF11, ZNF800, C7orf25, FHIP1B, STRBP, INTS13, RPL7L1, CCDC33, SOX30, MIOS, PTPN23, PPP1R15B, PDCD10, UBAC1, SPRED2,
ORC4, GMPPB, PPP1R12A, NFATC4, CMKLR1, IFI16, MATR3, SYNJ2, RNF10, FANCD2OS, ANKZF1, DNAH5, SMIM24, NPM2, IFRD2, HIC1, HNRNPC, DENND4C, ATG4C, SAMD4B, YKT6, TLR2, DUSP9, ZNF790, LIMA1,
EXTL1, RPL19, ALPK2, NME4, POLR3C, KRT82, RD3, ZDHHC2, SEC14L2, ARC, CDYL, PER1, TMEM240, ABHD14B, RTN1, MMRN1, SORCS1, ARHGAP32, HERC4, NPPC, TET3, MCL1, GPAM, CNIH4, LRRC41,
MPHOSPH6, RECQL4, EBAG9, PIBF1, BKGD, C12orf57, MRPL55, SFRP4, MTA1, ECD, TRPC4AP, BMP8A, LOC101928220, DDX54, ADAM10, GID8, RBM15B, PTX3, UIMC1, DUSP6, FKBP8, NR4A1, TMUB2, CXCR4, TFPT,
ZBTB26, KCNMB4, DBT, UBTD2, MYL4, ARFGAP3, PURB, NRAS, LRRC8B, LRRC56, PFDN1, SLC1A5, DPP10, DTWD1, SPC24, ZNF226, PPP1R10, ADAM7, DCAF12, HNF1A, CALHM6, DNM1, DNAJC28, RTF2, KCNB1,
SBDS, ROM1, ING2, HR, MEN1, SLC5A12, STARD7, JSRP1, EGR3, LACC1, TBC1D24, RARS2, YPEL3, FRMD6, CA5B, KCNT2, DENND4A, WNT3A, MAPK10, LRRC2, ASAP1, SLITRK1, CEP170B, PSMB3, POLR1D,
PEX11A, DNAH14, ZNF655, ATP1A1, UCMA, LCLAT1, WNT9A, ABCE1, MAPK11, TMA7, DRC4, SNX15, MSTN, STOM, PCLAF, PLA2G4B, KCTD14, MYOG, THNSL2, TMEM138, FEM1A, OSBPL10, PRKAA2, THBS4, MAPK7,
ATG16L1, OBSCN, KDM7A, UFL1, DEF6, HPRT1, ELL, GRINA, KHDRBS3, AMZ1, SYTL2, CRACR2B, MPIG6B, GRPR, SEC22A, RAB11FIP4, FOS, SLC2A10, ANG, TTYH3, BORCS6, BCL9, IGFN1, OGA, TCEAL5,
ZNF236, JMJD4, B3GNT7, FBXO45, HAND1, LY6E, PDAP1, DTX4, KDELR1, CGGBP1, POC1A, CD207, YTHDC2, C9orf40, TNNC1, SCN4A, THAP11, ABCA8, GIMAP8, CNNM4, SCGB1A1, SLC25A44, ADGRG6, SNX5, SLC52A2,
CD7, TRAPPC1, PPP1R3B, NR4A3, MFAP3, QTMAN, GTPBP1, FETUB, ANAPC7, HKDC1, SERTAD1, ZNF436, DCTN6, TFDP1, ZNF281, ACYP1, HNRNPUL2, MAP10, NPTX1, JAZF1, FANCG, SPINK5, RIPOR1, HM13, WRAP53,
LRRC32, SELENOK, PCDHB14, RPS6KA3, ZC3H12B, PI4KA, IL1RAPL2, GNA12, RNASEH1, ZNF667, PPP6R1, ZKSCAN8, SLC9A2, BNIP3, NMD3, GRIN2A, ZER1, VPS51, AGXT, PPID, KCTD17, ARV1, ZNHIT2, HOXC13, SMTNL1,
EFHB, CDKL5, STK38, UBE2Q1, NUCKS1, PRRT3, FOXN4, SLC71A1, BAIAP2L2, NUMBL, RCSD1, DDX19A, RAB20, GYPC, CEL, KRI1, ABCA3, MYL6, COLGALT2, VDAC1, SPATS2L, FBXO9, GPD2, CCDC9, APBA2,
IL27, CIMIP2B, TMEM178A, TRIM38, CCDC39, B3GALT2, IL17RA, ALOX12B, SPTY2D1, TMOD4, ERCC1, MAN2B1, NME6, INTU, GIMAP4, MALSU1, BTBD8, KPNA3, RSPH14, ARL16, CCDC28A, NMUR2, PRICKLE3, SLC35E4, SATB1,
BAG5, GIPR, CLK3, PRKX, SPIB, RGS4, MAMSTR, GTF2H4, MIMS2, UVRAG, USP53, PPP4R3B, NAPA, ENY2, CLDN23, RELL1, ARHGAP26, OLA1, PPM1H, EIF3G, UGT1A3, ARHGAP25, MON1A, SRMS, IFT22,
RASL11B, PDE4A, OLFM1, YBX3, NAA20, S100A9, ERICH6, LIG4, RCOR1, ELK4, CNPY4, GPR158, MLLT10, FKBP2, HOXA6, CAMK1, ENTREP2, SMARCA2, SH3GL3, EPHB6, KLHDC3, AFAP1L1, OTUB2, TNPO2, AGBL1,
HERC2, RNF130, RXFP1, STARD3, CHMP7, BTBD10, FBXW5, LAT2, NKAP, VOPP1, IL17F, MED14, CNTN3, ING5, KSR1, BRD7, MAP3K12, STUB1, GADD45A, NSG2, SNX12, NDST1, KLC3, MCUR1, ZDHHC8,
KLHL40, EHBP1, ARL4D, PHACTR1, RAB19, MET, KRT76, GPR160, FH, SETD3, SACK1F, CCDC148, MAP3K5, CLCN3, TRPC5, SLAMF6, FCHO2, FGR, HIRA, SFMBT1, ABHD16B, DLGAP3, LCMT2, TMEM247, TMEM167B,
ARTN, STX1A, ZFR2, CHST6, DAB2IP, XTBD1, CDIPT, NDFIP2, RTN4RL2, KRT32, PAWR, CTBS, TUT1, ZNF366, STARD8, GPA33, PCDHA1, P4HA1, ETV5, PXDN, BCL7A, SKAP2, ARK2C, NAF1, EPB41L1,
SH3BP2, TLE4, POLQ, ASCL2, C5, RNF185, CLEC18B, ASXL1, LIMD2, GPR20, DNAJC8, PPEF1, MID1IP1, CSTF2T, PAK5, CCDC70, OTX1, QRICH1, FLAD1, CPE, ANKRD42, PLEKHG5, NOCT, LYSET, CDK9,
ADAMTS9, RBBP4, PIK3AP1, NUDT5, MPDU1, CAB39, OLR1, TMEM121B, PTPN6, EDC4, LMBRD2, TMED5, NPNT, CIC, LGI1, SLC44A3, TMEM50A, NMI, TBCCD1, USP7, BRIP1, KLF9, HMX2, CYP3A7, CCNT1,
GATA6

Low expression (753):
MTM1, GLI1, SDC4, TAS2R40, PAX2, RIC8B, BMP6, FBXW10, HACL1, CRYBA2, CDK5R1, LRAT, ATP2C1, NOP9, UBLCP1, EPYC, OR52B2, GPR119, MBL2, OR10C1, PTTG1IP, MED8, FARS2, KDF1, RASIP1,
TRIM31, ZFHX3, GTPBP10, ZBTB49, TCL1A, HAUS1, CAPRIN2, OVCA2, CELA1, LAMP2, ITIH5, SLC7A6, FLT1, PPY, IMPG2, TRIM68, FBXO28, RIT1, TMOD2, ADAT1, CMPK2, SURF4, C5orf46, CAPN9, HDAC11,
POLE3, EBP, CTRL, APOOL, KRCC1, FKBP9, SLC9A8, KIRREL2, PDIK1L, MSS51, RAB13, CHORDC1, CMA1, SMG9, RTL3, NANOS3, ANO1, DNAJB4, TMEM53, H1-8, C20orf141, KYAT1, AP2A1, COL8A2, SPP1,
SLC12A8, COL4A5, NFATC1, BMPR1B, TMEM185B, CBLIF, KIAA0040, IL17RC, MAPK6, TTPA, CMTM8, PAQR6, SMIM3, SLC35E1, SEPHS2, PLD2, SMTN, PCYT2, SLC35A3, CFTR, ZC3H11D, EXOC3L2, RBM27, TTF2, OR1M1,
C3orf52, RNF216, LONP2, ALDH16A1, TEX46, ZNF182, PABPC4, EVA1A, NHP2, SRPRB, TST, MICALL2, ASB1, KLHL34, TXNRD3, TROAP, MS4A7, CHGB, CHD7, IL13RA1, PPP4C, LRRC20, SLC35F2, TKT, ANGPTL4,
BAMBI, PP2D1, TMEM218, PLP2, HOOK3, INCENP, AGXT2, WBP1, REPS1, CYP1B1, EVI2B, MIMS1, CYFIP2, CYP4F12, DSCC1, SCN10A, HECTD4, ZBP1, ISLR, VSX1, CCL24, ZNF687, FFAR4, GOLGB1, NPFFR2,
LINGO4, SLCO3A1, SHROOM1, GNG7, C1GALT1, OR51T1, AUH, ATP1A2, SLC33A2, CTSS, TCHP, MACROD1, FAM3B, MTSS1, GP1BA, RARRES2, TGM6, NUP93, CEP63, GALM, SLC6A15, FGF18, FBXO8, ISCU, ACACA,
FBXO5, UNG, ZFAND5, CACNA1C, WNT7A, ZNF276, NINL, TCP11X2, ZNF263, LRRC14B, MSANTD3, LGALS3, BEND3, TMEM160, SFR1, STYXL1, IER3IP1, RBBP5, RBAK, MARCHF8, ALDH1L1, MZT2A, PRKAA1, S1PR2, HS6ST2,
FZD1, DERL3, LCA5L, CD247, CD164, EFEMP1, STK36, TMEM150B, CFAP263, SH3BP5, PHF14, LYSMD3, CCDC47, C6orf118, MUM1, LRCH1, PPP2R5B, SMU1, RPAIN, EIF6, MACROD2, SIGLEC8, CACUL1, CLSTN3, DPP6,
TOP1MT, RTL8C, TSR2, VIM, CUL7, MRPL4, TAS1R3, TLE5, OSTC, LYZ, EXOSC3, KDM4B, SHKBP1, SRP72, NRIP2, MORN3, TRIM9, TCF19, ISL2, CPSF1, GLB1L, CFAP44, RBL2, MROH6, DECR1,
MASP2, PACRGL, HDGF, REG1B, HAUS4, ESCO2, TMCO1, PADI2, LIPH, SDCBP2, WBP4, NDRG2, RPS26, ENKUR, IDUA, SLC34A1, BRIX1, GOLPH3L, CMKLR2, MYOC, DYNLT2B, EIF5, ESR2, SVIP, RFX1,
TIMP1, ORAI3, TNFSF14, SPATA22, NT5C3A, SEC24C, C2, SLC16A4, MAPKBP1, PARP12, INPP5B, AAMP, TREX1, GABRG1, TIFAB, TRIAP1, ALS2CL, SPAG7, DHRS13, LY6G6D, MAVS, TNRC6A, FGFR1, PDGFRB, TRNT1,
TM4SF20, ARMH4, HIGD1A, POC1B, KIF26B, CKAP2L, CCNDBP1, NHSL1, ELOVL3, OR10V1, BBC3, PPARGC1A, ZSWIM5, MMP3, ANKDD1B, CCNO, NBAS, XPO6, ISL1, CRAMP1, KCNQ1, RAD54B, CHPT1, TSPAN8, GLDN,
LRRN2, NAA80, DYNLT1, PPHLN1, PPP2R1A, GJB5, BCAN, FEZ1, HELB, GSTCD, TCF7L1, PLEKHA8, BTBD16, GNGT1, PI15, CSNK2A1, BLTP2, MPST, RFX3, COL5A3, CHAF1A, REEP4, H3C8, RAD51AP1, MEGF11,
PKIG, NLRP3, CP, TSN, NRG4, MCM4, SAMHD1, HGH1, YARS1, ADH7, STX16, MRPS11, SNAPC4, ENOX2, PIAS2, KLHL24, SLC28A2, ROPN1L, LIN7C, AHCYL2, SUSD1, H2BC4, DOCK8, DNMT3L, WIPI2,
TRPM3, DNHD1, DHCR7, DDX5, PALB2, DUSP28, ARRDC5, FXYD4, ISYNA1, GTF2I, GAS1, UPK3B, PDCD2L, TAAR6, NODAL, TCIRG1, SLC38A1, SCRN2, PRRX2, USP18, MGP, AGMO, ILF3, ARMCX6, RASA1,
SOD3, ERLIN1, FBXL13, TOR4A, SPATA33, RASSF9, ZFAND2A, PDGFRL, CFH, REC8, FASTKD1, CCDC42, DNAJC11, MOK, UBE2V2, PLD5, PAH, SLAMF7, KRT34, WNK1, UCK1, GLRA1, WDFY1, DGKA, STC1,
CHRM5, THEM5, PCBD1, GARS1, CHST3, BCL2L1, FCHSD1, PNPLA6, GORASP2, RAP1GAP, CHGA, COPA, FIG4, ERAS, MOSMO, P2RX5, TMEM192, PEX3, UPF1, MARK4, INKA1, ADGRE5, NAPEPLD, ZSWIM9, ST7,
SLC44A4, NIM1K, ZFYVE21, WDR25, EBF3, UFC1, GJA5, TIMP4, FAM151B, KBTBD3, ANO6, ZNF358, UTF1, DGAT1, F2RL3, ALKBH2, ATP1A4, CD302, ATP2B3, CFAP161, P4HB, RAB3IL1, CHD6, TMBIM1, SLC22A12,
MDGA1, UGT2B28, DMGDH, NUP155, DDX17, SNAPIN, ZNF251, PIGX, ADD1, FCGRT, NHLRC3, SLAIN1, SAR1B, STX2, FBXO36, MITF, NXNL2, DSP, STEAP3, TMX3, RAD9A, GPN3, AMER1, PPP4R1, BPNT2,
CD200, POLR2B, SERPING1, VWCE, PAPSS1, MCMDC2, ADORA2A, PCOLCE2, TXNDC2, PYGB, CNIH1, DBP, GPR139, ACYP2, ZNF592, TOM1L1, MLF1, VARS1, INCA1, MLST8, UBE2O, AVPI1, MAGED2, PKNOX1, EEF2,
ARHGDIB, ISG20, WNT1, IFNG, HADHB, POFUT2, SGMS1, SLC7A2, SERPINH1, COPG2, RIMKLA, MCUB, GNMT, MED12, C6orf136, SERP1, STK24, DHDDS, FAM90A1, RPRD1A, MED28, NIPSNAP1, TAF15, RACK1, GK2,
TEX261, TASP1, ITM2A, DNAAF3, ITIH3, KLRG2, VIL1, AQP4, SLC8A3, CACNA2D3, CLDN10, CBX2, FUT7, ZBTB12, ATG2B, LPAR6, SYAP1, PTHLH, CHST14, ESPL1, SCARF2, NANP, TTC39A, WASF1, PIK3CA,
ABAT, GPRIN2, PRCC, BICRA, SLC25A24, DNMT3B, ELOVL6, WDR54, PIP5K1B, C5orf15, TMED10, TKTL1, ADI1, FZD8, THOC3, ZBTB5, TEKTL1, P3H2, GRM6, ZNF23, BEX3, TMF1, MBOAT1, WDR81, SALL4,
RBM38, ART4, SBNO2, SARDH, PIGB, PLPP7, CYP2J2, BANF1, STAB1, TEDDM1, RAB21, SLC39A13, FBLN1, DDR1, PKD1L2, LAIR1, CHST7, SLC5A8, TOR1B, MRPS5, SMARCD3, MRPS18C, DNAAF9, FIBP, TNFSF13B,
GALNT15, FRRS1, PRNP, PIGT, CCDC106, USP9X, KRT26, CSDC2, ZNF566, PHACTR2, MPND, LGALS3BP, SYCP2, ALDOC, KBTBD11, RASSF8, RNF14, AAR2, STX17, TRPM5, DNAH8, HTR2B, TIMM29, TAPBP, PSEN1,
STRA13, ERLIN2, MAP3K8, RBM17, NDUFS3, UTP6, MAF1, NOTCH3, MYD88, RRM2B, SPAG8, GCM1, CLU, TMEM35A, SETD7, CD8B, RIC8A, UBR4, C8orf58, MOBP, IGF2R, FGF17, TMEM106C, SMARCAL1, ZFP30,
FBXL7, C1QTNF3, MXRA8, RIT2, HCK, RNASET2, ARL6IP6, SPATA9, RGR, CMTM5, TLE3, B3GALT5, ARL9, PALLD, PPM1N, HDAC5, HTT, PLIN3, DPF3, PTBP2, MATCAP1, MAPK8IP2, PGF, ITGA9, TNS2,
PEG3, CFAP418, PPP6R3, PDXK, INHBC, IDH1, APOBEC3B, COL11A2, TOP3A, CIDEB, ENAH, LY75, GJA1, ZMYM1, EFEMP2, PHLDB1, CASK, OR51E1, OR1L8, TMCC3, KCNH8, XPR1, CWF19L2, CBX5, SLC22A4,
HES3, RNF223, TOB2, TCEA3, FBXL2, GBP2, MDH1, CNTRL, RPS16, ZFR, AXL, SSR1, TESPA1, FMN1, TNIP3, BNC2, IL4I1, UROD, FAM199X, TTC1, KIF16B, FAABTP, NUDCD2, CHRNA3, C16orf95,
SYK, ELMO1, NEFH

Set: Lateral visual area
